Organism: Macaca mulatta
Source: Gene Ontology annotations
Aspect: biological process
Evidence codes: IEA electronic annotation

Genes annotated directly (2):
- CTNNB1 (catenin beta 1): involved in, IEA
- ACVRL1 (activin A receptor like type 1): involved in, IEA

Further genes annotated to more specific terms (2):
- DLL4 (delta like canonical Notch ligand 4)
- RBPJ (recombination signal binding protein for immunoglobulin kappa J region)

GO term: endothelial tube morphogenesis
The process in which the anatomical structures of a tube are generated and organized from an endothelium. Endothelium refers to the layer of cells lining blood vessels, lymphatics, the heart, and serous cavities, and is derived from bone marrow or mesoderm. Corneal endothelium is a special case, derived from neural crest cells.
Identifier: GO:0061154
Parent terms: is a morphogenesis of an endothelium; is a epithelial tube morphogenesis
Child terms with annotated genes: blood vessel lumenization (2)
